GO term: lymph vessel morphogenesis
Species: Sus scrofa
Database: Gene Ontology annotations
Description: The process in which the anatomical structures of lymph vessels are generated and organized. The lymph vessel is the vasculature carrying lymph.
Identifier: GO:0036303
Parent terms: is a anatomical structure morphogenesis; part of lymph vessel development
Child terms with annotated genes: lymphangiogenesis (6); lymphatic endothelial cell migration (1)
Aspect: biological process
Evidence codes: IBA biological aspect of ancestor; IEA electronic annotation

Genes annotated directly (1):
- SVEP1 (sushi, von Willebrand factor type A, EGF and pentraxin domain containing 1): involved in, IBA; IEA

Further genes annotated to more specific terms (7):
- CCBE1 (collagen and calcium binding EGF domains 1)
- FOXC2 (forkhead box C2)
- LGALS8 (galectin 8)
- PROX1 (prospero homeobox 1)
- PTPN14 (protein tyrosine phosphatase non-receptor type 14)
- SOX18 (SRY-box transcription factor 18)
- TIE1 (tyrosine kinase with immunoglobulin like and EGF like domains 1)
